melancholic depression
Xenopus tropicalis, Alliance of Genome Resources disease annotations

A major depressive disorder characterized by near-complete absence of pleasure.

Identifier: DOID:1595
Synonyms: clinical depression; endogenous depression; major depressive disorder with melancholic features; melancholia; melancholias
Parent terms: is a major depressive disorder
Child terms with annotated genes: postpartum depression (2)
Evidence codes: IEA electronic annotation

Associated genes (5):
- morc1 (MORC family CW-type zinc finger 1): implicated via orthology, IEA based on Morc1 (Mmu)
- tph2 (tryptophan hydroxylase 2): implicated via orthology, IEA based on Tph2 (Mmu)
- pclo (piccolo presynaptic cytomatrix protein): implicated via orthology, IEA based on Pclo (Mmu)
- adcy7 (adenylate cyclase 7): implicated via orthology, IEA based on ADCY7 (Hsa)
- hap1 (huntingtin-associated protein 1): implicated via orthology, IEA based on Hap1 (Mmu)

Further genes annotated to more specific terms (2):
gabrd, il10
